Organism: Mus musculus
Source: Gene Ontology annotations
Aspect: biological process
Evidence codes: IBA biological aspect of ancestor; IDA direct assay; IEA electronic annotation; IMP mutant phenotype; ISO sequence orthology; ISS sequence or structural similarity

Genes annotated directly (11):
- Crym (crystallin, mu): acts upstream of or within, IMP PMID:17264173 | involved in, IBA
- Dio1 (deiodinase, iodothyronine, type I): involved in, IBA; ISO
- Tg (thyroglobulin): acts upstream of or within, IMP PMID:3803305
- Iyd (iodotyrosine deiodinase): involved in, IDA PMID:19777994; ISS; IBA; IEA; 1 more
- Sult1a1 (sulfotransferase family 1A, phenol-preferring, member 1): involved in, ISS
- Duox2 (dual oxidase 2): acts upstream of or within, IMP PMID:17440044
- Dio3 (deiodinase, iodothyronine type III): involved in, IBA; IEA; ISO
- Sult1b1 (sulfotransferase family 1B, member 1): involved in, IDA PMID:9644246; ISO; IEA
- Dio2 (deiodinase, iodothyronine, type II): involved in, IBA; ISO; IEA
- Slc16a2 (solute carrier family 16 (monocarboxylic acid transporters), member 2): acts upstream of, ISO
- Gcnt4 (glucosaminyl (N-acetyl) transferase 4, core 2 (beta-1,6-N-acetylglucosaminyltransferase)): acts upstream of or within, IMP PMID:19349303

Genes annotated directly: involved in, ISO (9):
Slco4a1, Sult2a1, Sult2a2, Sult2a3, Sult2a4, Sult2a5, Sult2a6, Sult2a7, Sult2a8

Further genes annotated to more specific terms (12):
- Slc5a5 (solute carrier family 5 (sodium iodide symporter), member 5)
- Slc26a7 (solute carrier family 26, member 7)
- Ctsl (cathepsin L)
- Duox1 (dual oxidase 1)
- Cga (glycoprotein hormones, alpha subunit)
- Cpq (carboxypeptidase Q)
- Ctsb (cathepsin B)
- Slc16a10 (solute carrier family 16 (monocarboxylic acid transporters), member 10)
- Ctsk (cathepsin K)
- Tpo (thyroid peroxidase)
- Med1 (mediator complex subunit 1)
- Foxe1 (forkhead box E1)

GO term: thyroid hormone metabolic process
The chemical reactions and pathways involving any of the compounds secreted by the thyroid gland, largely thyroxine and triiodothyronine.
Identifier: GO:0042403
Synonyms: thyroid hormone metabolism
Parent terms: is a modified amino acid metabolic process; is a phenol-containing compound metabolic process; is a hormone metabolic process
Child terms with annotated genes: thyroid hormone generation (16); thyroid hormone catabolic process (3)
